# dehydrodolichyl diphosphate synthase complex (GO:1904423)

Organism: Mus musculus
Source: miEAA, GO Annotations indirect mature

microRNAs (6):
- mmu-miR-1298-5p
- mmu-miR-26a-5p
- mmu-miR-26b-5p
- mmu-miR-3104-3p
- mmu-miR-592-5p
- mmu-miR-669n
